Organism: Canis lupus familiaris
Source: Gene Ontology annotations
Aspect: biological process
Evidence codes: IEA electronic annotation

Genes annotated directly (1):
- AQP8 (aquaporin 8): involved in, IEA

Further genes annotated to more specific terms (15):
- A0A8I3S379
- AQP1 (aquaporin 1)
- AQP10 (aquaporin 10)
- AQP3 (aquaporin 3)
- AQP6 (aquaporin 6)
- AQP7 (aquaporin 7)
- AQP9 (aquaporin 9)
- CA2 (carbonic anhydrase 2)
- LOC119872581 (urea transporter 2)
- RHAG (Rh associated glycoprotein)
- RHBG (Rh family B glycoprotein)
- RHCG (Rh family C glycoprotein)
- SLC14A1 (solute carrier family 14 member 1)
- SLC14A2 (solute carrier family 14 member 2)
- UPK3A (uroplakin 3A)

GO term: one-carbon compound transport
The directed movement of one-carbon compounds into, out of or within a cell, or between cells, by means of some agent such as a transporter or pore.
Identifier: GO:0019755
Synonyms: one carbon compound transport
Parent terms: is a transport
Child terms with annotated genes: carbon dioxide transport (7); urea transport (8); methylammonium transport (2)
